Organism: Homo sapiens
Source: miEAA, GO Annotations indirect mature

microRNAs (10):
- hsa-miR-125b-5p
- hsa-miR-130a-3p
- hsa-miR-143-3p
- hsa-miR-17-5p
- hsa-miR-187-3p
- hsa-miR-19a-3p
- hsa-miR-203a-3p
- hsa-miR-24-3p
- hsa-miR-34a-5p
- hsa-miR-452-5p

microRNA set: positive regulation of leukocyte adhesion to arterial endothelial cell (GO:1904999)
